# receptor activator activity

Organism: Homo sapiens
Source: Harmonizome dataset GO Molecular Function Annotations 2015
Set type: molecular function

The function of interacting (directly or indirectly) with receptors such that the proportion of receptors in the active form is increased. (Gene Ontology, GO_0030546)

Genes (29):
ACTN2, ANGPT4, ANXA2, BAZ1B, CDK5, CXCL13, EGF, GAS6, GREM1, IGF2, MED1, MED16, NCOA2, NODAL, NRG1, NRG3, PPARGC1B, PRKCE, SFRP2, VEGFA, WNT1, WNT10B, WNT2, WNT3, WNT3A,
WNT4, WNT5A, WNT7A, WNT8A

Link: http://amigo.geneontology.org/amigo/term/GO:0030546
